Organism: Sus scrofa
Source: Gene Ontology annotations
Aspect: biological process
Evidence codes: IEA electronic annotation

Genes annotated directly (1):
- GJA5 (gap junction protein alpha 5): involved in, IEA

GO term: regulation of Purkinje myocyte action potential
Any process that modulates the frequency, rate or extent of action potential creation, propagation or termination in a Purkinje myocyte. This typically occurs via modulation of the activity or expression of voltage-gated ion channels.
Identifier: GO:0098906
Parent terms: is a regulation of cell communication; is a regulation of cardiac muscle cell action potential
Regulates: regulates Purkinje myocyte action potential
